Organism: Homo sapiens
Source: Enrichr library DisGeNET
Set type: genes associated with a disease
Resource: https://www.disgenet.org

Genes (87):
- SACS (sacsin molecular chaperone)
- PLAGL1 (PLAG1 like zinc finger 1)
- BTD (biotinidase)
- TRAPPC9 (trafficking protein particle complex subunit 9)
- GCK (glucokinase)
- MT-TS2 (mitochondrially encoded tRNA serine 2 (AGU/C))
- SNAP25 (synaptosome associated protein 25)
- ALDH5A1 (aldehyde dehydrogenase 5 family member A1)
- TRS-AGA2-3 (tRNA-Ser (anticodon AGA) 2-3)
- MT-TK (mitochondrially encoded tRNA lysine)
- GABRG2 (gamma-aminobutyric acid type A receptor subunit gamma2)
- GLB1 (galactosidase beta 1)
- SIK1 (salt inducible kinase 1)
- SCN1A (sodium voltage-gated channel alpha subunit 1)
- TSC1 (TSC complex subunit 1)
- GBA1 (glucosylceramidase beta 1)
- MUL1 (mitochondrial E3 ubiquitin protein ligase 1)
- PDX1 (pancreatic and duodenal homeobox 1)
- SCN2A (sodium voltage-gated channel alpha subunit 2)
- SCN1B (sodium voltage-gated channel beta subunit 1)
- SLC25A22 (solute carrier family 25 member 22)
- MT-ND5 (mitochondrially encoded NADH dehydrogenase 5)
- MFSD8 (major facilitator superfamily domain containing 8)
- MT-TQ (mitochondrially encoded tRNA glutamine)
- KCTD7 (potassium channel tetramerization domain containing 7)
- ALDH7A1 (aldehyde dehydrogenase 7 family member A1)
- NHLRC1 (NHL repeat containing E3 ubiquitin protein ligase 1)
- NEU1 (neuraminidase 1)
- STXBP1 (syntaxin binding protein 1)
- CBLL2 (Cbl proto-oncogene like 2)
- SERPINA13P (serpin family A member 13, pseudogene)
- LMNA (lamin A/C)
- SLC25A15 (solute carrier family 25 member 15)
- MT-TL1 (mitochondrially encoded tRNA leucine 1 (UUA/G))
- AFG3L2 (AFG3 like matrix AAA peptidase subunit 2)
- PRNP (prion protein (Kanno blood group))
- STAT3 (signal transducer and activator of transcription 3)
- GOSR2 (golgi SNAP receptor complex member 2)
- ATN1 (atrophin 1)
- MT-TF (mitochondrially encoded tRNA phenylalanine)
- SERPINI1 (serpin family I member 1)
- COL6A2 (collagen type VI alpha 2 chain)
- PCDH19 (protocadherin 19)
- ABCC8 (ATP binding cassette subfamily C member 8)
- TBC1D24 (TBC1 domain family member 24)
- NDE1 (nudE neurodevelopment protein 1)
- CST3 (cystatin C)
- MT-TS1 (mitochondrially encoded tRNA serine 1 (UCN))
- HYMAI (hydatidiform mole associated and imprinted)
- CARS2 (cysteinyl-tRNA synthetase 2, mitochondrial)
- EMP1 (epithelial membrane protein 1)
- INS (insulin)
- ARX (aristaless related homeobox)
- MT-TP (mitochondrially encoded tRNA proline)
- CACNA1A (calcium voltage-gated channel subunit alpha1 A)
- SCARB2 (scavenger receptor class B member 2)
- TFF1 (trefoil factor 1)
- EPM2A (EPM2A glucan phosphatase, laforin)
- BRAT1 (BRCA1 associated ATM activator 1)
- MBOAT7 (membrane bound acylglycerophosphatidylinositol O-acyltransferase MBOAT7)
- PRKN (parkin RBR E3 ubiquitin protein ligase)
- CLN6 (CLN6 transmembrane ER protein)
- PRDM8 (PR/SET domain 8)
- ASAH1 (N-acylsphingosine amidohydrolase 1)
- IER3IP1 (immediate early response 3 interacting protein 1)
- NR4A2 (nuclear receptor subfamily 4 group A member 2)
- LMNB2 (lamin B2)
- CTSB (cathepsin B)
- CSTB (cystatin B)
- CHD2 (chromodomain helicase DNA binding protein 2)
- AP3D1 (adaptor related protein complex 3 subunit delta 1)
- SMUG1 (single-strand-selective monofunctional uracil-DNA glycosylase 1)
- SCN9A (sodium voltage-gated channel alpha subunit 9)
- ARSA (arylsulfatase A)
- CERS1 (ceramide synthase 1)
- KCNC1 (potassium voltage-gated channel subfamily C member 1)
- GABRA1 (gamma-aminobutyric acid type A receptor subunit alpha1)
- MT-TI (mitochondrially encoded tRNA isoleucine)
- KCNA3 (potassium voltage-gated channel subfamily A member 3)
- PIGA (phosphatidylinositol glycan anchor biosynthesis class A)
- BUB1B (BUB1 mitotic checkpoint serine/threonine kinase B)
- CPLX1 (complexin 1)
- MT-TH (mitochondrially encoded tRNA histidine)
- CDKL5 (cyclin dependent kinase like 5)
- KCNJ11 (potassium inwardly rectifying channel subfamily J member 11)
- PRICKLE1 (prickle planar cell polarity protein 1)
- GRN (granulin precursor)

Gene list: Myoclonic Epilepsies, Progressive
